Set: ureteral benign neoplasm
Species: Homo sapiens
Database: Harmonizome dataset DISEASES Text-mining Gene-Disease Association Evidence Scores
Set type: disease
Association: gene-disease associations from automated text-mining of biomedical literature
Measurement: association by text-mining

Genes (15):
- ZNF135 (zinc finger protein 135)
- LARGE2 (LARGE xylosyl- and glucuronyltransferase 2)
- UPK3A (uroplakin 3A)
- NCOA1 (nuclear receptor coactivator 1)
- GP5 (glycoprotein V platelet)
- SYP (synaptophysin)
- ENO2 (enolase 2)
- NKX2-1 (NK2 homeobox 1)
- ERBB3 (erb-b2 receptor tyrosine kinase 3)
- GRP (gastrin releasing peptide)
- CHGA (chromogranin A)
- KRT7 (keratin 7)
- GART (phosphoribosylglycinamide formyltransferase, phosphoribosylglycinamide synthetase, phosphoribosylaminoimidazole synthetase)
- NCAM1 (neural cell adhesion molecule 1)
- MEN1 (menin 1)
